Organism: Homo sapiens
Source: ChEA3 tissue library, heart
Content: genes co-expressed with the factor in samples of this tissue

Co-expressed genes (300):
ZNF174, METTL17, CROCCP2, GFOD3P, SMIM10L2B, JRK, PDPK1, POMT1, NEURL4, C6orf47, EIF4ENIF1, RBFA, RASA4CP, NAA60, ZNF337, ST7, ABHD11, TIRAP, GPR162, CLUHP3, SELENON, NUTM2D, GPS2, RIOX1, RHOBTB2,
OGFOD2, POLDIP2, MLEC, SLC38A3, LAP3, ABHD16A, MRPS2, STRIP1, THTPA, ZNF550, AC010980.2, KDM8, SDHAP1, ZBED1, ZNF512, ZFAT, ARIH2, TRIOBP, TTC36, CPT2, IK, CENPBD1P, MRPL36, AGAP4, INCA1,
ZC3H10, SERGEF, VPS11, NINJ2, NUMA1, ZNF316, GBGT1, ZFTA, PDPR, VPS51, PDXDC1, BPHL, GLYCTK, FTCD, ZNRF2P2, NOL12, TMEM102, AP4B1, RP11-795F19.5, ZBTB45, PINK1, NUDT14, IQSEC3, AP000347.4, RITA1,
ZSWIM8, OVCA2, TBC1D26, MDP1, ORAI3, MSH5-SAPCD1, L3MBTL2, ALKBH6, MROH1, ZNF710, OPLAH, LRRC74BNL, KLRA1P, EEF2KMT, AC213203.1, SENP8, SUV39H1, GFER, KIF9, AF011889.5, VPS52, TMEM191B, AC025335.1, RP11-250H24.2, ENPP7P1,
BRI3BP, BEND3P3, HAUS5, ZDHHC4, RP3-461F17.3, BAHD1, SIGLEC11, CIBAR1, MBL1P, ZFP41, DCP1A, PDPK2P, ILK, NUDT3, KIZ, RP1-283E3.4, RP11-307N16.6, GUCY2C, SLC30A5, C20orf204, TCP10L, PCBP2, RP11-345P4.6, NFATC3, RP11-104G3.2,
RP11-111F5.5, ENDOU, IFT70A, ZNF883, C1QTNF9B, KDM4D, PHKG2, PIGBOS1, LRRC37BP1, BAGE2, DNAAF19, IQANK1, RP11-106M3.2, CCDC32, GLUD1P3, FLRT1, KIAA1614, CYP4F35P, SMURF2P1, HLA-J, PIK3R6, FAM182B, TRIM17, BMS1P4, RP13-33H18.1,
IFT70B, ERVK3-1, ZCCHC18, RP11-274B21.12, FAM187A, NUDT7, SLX1B, RP11-108M9.5, CTD-3088G3.8, YTHDF3, ZNF718, DIS3L2, CERS6, DET1, FTCDNL1, MRPS31P5, ULK4P3, ATP13A5, FAM231D, SKOR1, AC009120.3, CCL3, ACKR5, SYNJ2BP-COX16, GCSHP3,
RASA4DP, MISFA, SIGLEC16, GLUD1P2, SLC12A5, ZKSCAN7, CELF6, CALHM6, ALX3, IL2RA, VXN, NUPR2, GHRL, GPR132, PARG, SLX4, PPP1R2, HCG27, RP11-574E24.3, CASP8AP2, ACOT6, RP11-392E22.5, RP11-553K23.2, RNF166, RP3-465N24.5,
RP11-141C7.2, LGALS9, LINC00674, FXYD2, RP11-50E11.2, PPIEL, AC243587.1, HMGN2P5, Z97634.3, MRPS31P4, TEX21P, SMIM2, AC090958.5, SLC71A3P, RP11-261C10.7, MEI4, IQCH, AGAP10P, RP11-848P1.9, ALG1L2, ZNF518A, RPL23AP87, RP11-403P17.5, AGAP9, CCDC200,
SEPTIN14P19, TRPM5, ZNF154, KCNE2, WEE2, RCL1, C10orf143, RP11-17M15.2, AK1, ARMH1, PVRIG, C3orf80, RPSAP41, AP002884.2, RP11-69H7.2, CD48, ULK4P1, ADAM20P1, ATP13A4, AC016582.2, MIPEPP3, SAPCD1, BLNK, PTPRVP, NR2E3,
SUGT1P3, CSPG4P13, SPDYE18, TRDC, RP11-204M4.2, ERLEC1P1, RP11-551L14.8, ZFP92, RP11-123K3.4, GOLGA8M, ULK4P2, ACMSD, RP11-885B4.2, CCDC192, RP11-495P10.10, SORD2P, RNASE2, PKD1L3, RP4-614O4.11, PRSS51, RP11-403I13.4, BMS1P3, HCAR2, TPBGL, ERICH6,
RP11-27I1.4, DFFBP1, MUC5B, GS1-259H13.13, TAT, RP11-213G2.1, HSD17B13, RPL23AP1, AGAP13P, RP11-1221G12.2, CD27, HCG22, STPG4, FAM91A3P, KRT5, ATP2C2, INTS12, UGT2B7, MBLAC1, FLVCR2, BEAN1, RP11-343C2.9, NUS1P2, CDR1, CDK3

Transcription factor: ZNF629 (zinc finger protein 629)
